Set: Manic
Species: Homo sapiens
Database: Enrichr library DisGeNET
Set type: genes associated with a disease
Resource: https://www.disgenet.org

Genes (91):
ABCB1 ABHD5 AKR1C4 ANK3 ANKK1 BDNF BHLHE40 BPI CACNA1C CACNA1D CALCA CAMKK2 CCK CCL2 CD2AP CDS1 CLOCK COMT CPLX1 CPLX2 CRH DAOA DISC1 DIXDC1 DLX4
DNAH8 DRD1 DRD5 EGF EIF4EBP1 EWSR1 FLII FXR1 GAD1 GAD2 GRIK2 GRK3 GSK3A GSK3B HSD3B2 HSPA4 HTR2A INS KMO LFNG MAOA ME2 MFNG MMP9 MTHFR
NCAN NDUFS1 NDUFV2 NFIX NOS1 NOS2 NR1D1 NR3C1 NRG1 NTNG1 NTNG2 NTRK1 NTRK2 PDE4B PER2 POMC PREP PTGDS PVALB RELN RFNG S100B SERPINA1 SHANK3 SLC5A3
SLC6A3 SLC6A4 SNAP25 SP4 SRD5A1 STAB1 SULT2A1 SULT4A1 TAC1 TACR1 TBC1D9 TENM4 TRPC3 TRPM2 TSHB VGF
